PMC2938097__F6
Homo sapiens, Harmonizome dataset PFOCR Pathway Figure Associations 2024

TNF/Fas/TRAIL signaling pathway (Pathway Figure Optical Character Recognition, )

Study: PMC2938097
Link: https://pfocr.wikipathways.org/figures/PMC2938097__F6.html
Set type: pathway
Association: protein-pathway associations extracted from figures in published literature
Measurement: association by literature curation

Genes (13):
CRADD, DAPK3, DAXX, DEDD, FAF1, FAF2, FAS, HDAC7, HSPA9, RIPK2, TNF, TNFSF13, TRAF2
